# decreased otolith number

Organism: Mus musculus
Source: Mouse Genome Informatics, Mammalian Phenotype annotations of single-gene genotypes

reduced average number of the crystalline calciferous particles adhering to the otolithic membrane

Genes whose perturbation gives this phenotype (9):
- Atf2 (activating transcription factor 2): Atf2<tm1Glm>/Atf2<tm1Glm> PMID:8538792
- Atp6v1b1 (ATPase, H+ transporting, lysosomal V1 subunit B1): Atp6v1b1<vtx>/Atp6v1b1<vtx> PMID:28934385
- Cachd1 (cache domain containing 1): Cachd1<tow>/Cachd1<tow> PMID:34388681; Cachd1<em1Kjn>/Cachd1<em1Kjn> PMID:34388681
- Oc90 (otoconin 90): Oc90<tm1Ywl>/Oc90<tm1Ywl> PMID:17300776
- Pcdh15 (protocadherin 15): Pcdh15<av-3J>/Pcdh15<av-3J> PMID:15952048; Pcdh15<av-Tg2742Rpw>/Pcdh15<av-Tg2742Rpw> PMID:15952048
- S1pr2 (sphingosine-1-phosphate receptor 2): S1pr2<tm1Rlp>/S1pr2<tm1Rlp> PMID:17284444; S1pr2<tm1Ajml>/S1pr2<tm1Ajml> PMID:16945494
- Slc26a4 (solute carrier family 26, member 4): Slc26a4<pdsm>/Slc26a4<pdsm>; Slc26a4<tm1.1Dontu>/Slc26a4<tm1.1Dontu> PMID:21811566
- Tecta (tectorin alpha): Tecta<tm1Gpr>/Tecta<tm1Gpr> PMID:11087000
- Zeb1 (zinc finger E-box binding homeobox 1): Zeb1<Tw>/Zeb1<+> PMID:13539273

Further genes annotated to more specific terms (14):
Ap3d1, Atg4b, Atg5, Atp2b2, Atp6v0a4, Bloc1s5, Cyba, Foxi1, Lmx1a, Nox3, Noxo1, Otop1, Scarb2, thd

Identifier: MP:0003144
Synonyms: decreased number of otoliths; decreased otoconial crystal number; reduced number of otoconia; reduced number of otoliths; reduced otolith number
Parent terms: is a abnormal otolith morphology
Child terms with annotated genes: absent otoliths (16)
